Organism: Homo sapiens
Source: Harmonizome dataset NURSA Protein Complexes
Set type: protein complex
Association: protein-protein complex associations by identification of protein in complex recovered using IP-MS
Measurement: protein complex by immuno-precipitation followed by mass spectrometry

Genes (76):
INTS1, TUBB, MCMDC2, HSPE1, ZRANB2, RNF2, CCT8, SEPTIN9, INTS12, FLNA, INTS2, RYR3, KDM1A, INTS10, MTCL2, NUCLEOLIN, NUMA1, TUBB4B, DCD, HSPA5, TUBB6, TOP2A, HSPA6, GABRE, MTA2,
DIAPH3, ZFC3H1, LMNA, TUBA3E, SLTM, HNRNPU, AHNAK, CALD1, EEF1A2, SEPTIN6, SEPTIN10, INTS7, ASAP1, H2BC10, INTS6, TUBB2A, DNAJB12, VIM, MTCL3, RPL10A, HSPA8, DLAT, SPACA7, RB1, TSPYL2,
TJP1, HSP90AA1, SEPTIN7, CAPZB, ZNF592, ZNF687, EXOSC9, INTS5, GAPDH, RPL8, RALGAPA2, ZMYND8, HSPA1L, GIT1, RUVBL2, HSPA1B, DLST, RPS8, HSP90AB1, RBBP7, FRMPD2B, ACTG2, SEPTIN2, MDC1, MTCL1,
SEPTIN8

Gene set: BL8308 (ZMYND8)
